# HP_ABNORMAL_BRAIN_N_ACETYL_ASPARTATE_LEVEL_BY_MRS

Organism: Homo sapiens
Source: MSigDB 2026.2.Hs, Human Phenotype Ontology

Abnormal brain N-acetyl aspartate level by MRS. A deviation from normal in the level of N-acetyl aspartate in the brain identified by magnetic resonance spectroscopy (MRS). []

Members (23):
- ASPA (aspartoacylase)
- ASPNAT (aspartate N-acetyltransferase)
- ATAD3A (ATPase family AAA domain containing 3A)
- CACNA1G (calcium voltage-gated channel subunit alpha1 G)
- DNM1L (dynamin 1L)
- FARS2 (phenylalanyl-tRNA synthetase 2, mitochondrial)
- FBXO28 (F-box protein 28)
- FOCAD (focadhesin)
- GALC (galactosylceramidase)
- GCSH (glycine cleavage system protein H)
- GFM2 (GTP dependent ribosome recycling factor mitochondrial GFM2)
- GRM7 (glutamate metabotropic receptor 7)
- NDUFB7 (NADH:ubiquinone oxidoreductase subunit B7)
- NFU1 (NFU1 iron-sulfur cluster scaffold)
- NGLY1 (N-glycanase 1)
- PPP2R5C (protein phosphatase 2 regulatory subunit B'gamma)
- PSAP (prosaposin)
- SDHAF1 (succinate dehydrogenase complex assembly factor 1)
- SDHD (succinate dehydrogenase complex subunit D)
- SLC25A12 (solute carrier family 25 member 12)
- SLC35A2 (solute carrier family 35 member A2)
- SV2A (synaptic vesicle glycoprotein 2A)
- TBCK (TBC1 domain containing kinase)

Exact source: HP:0025052
